positive regulation of ion transport
Homo sapiens, miEAA, miRPathDB GO Biological process mature

microRNAs (4):
- hsa-miR-196b-5p
- hsa-miR-3191-5p
- hsa-miR-451a
- hsa-miR-625-3p
